Gene set: 15896717-Table6
Species: Homo sapiens
Database: Harmonizome dataset GeneSigDB Published Gene Signatures
Study: PMID:15896717
Link: http://genesigdb.org/genesigdb/signaturedetail.jsp?signatureId=15896717-Table6
Set type: PubMedID
Association: gene-PubMedID associations by PubMedID of publication reporting gene signature
Measurement: association by data aggregation

Genes (15):
PCNA, XRCC3, RUVBL1, ERCC5, ERCC3, POLD1, TENT4A, POLD2, RUVBL2, HMGN1, XAB2, DDB1, ERCC6, POLD4, PARP1
